Organism: Homo sapiens
Source: miEAA, KEGG mature (part 1 of 2)

microRNAs (2148):
hsa-miR-4798-3p, hsa-miR-6855-3p, hsa-miR-210-3p, hsa-miR-3183, hsa-miR-28-5p, hsa-miR-6795-5p, hsa-miR-548au-3p, hsa-miR-2115-3p, hsa-miR-141-3p, hsa-miR-4724-5p, hsa-miR-4263, hsa-miR-4695-5p, hsa-miR-6739-5p, hsa-miR-1229-3p, hsa-miR-4717-3p, hsa-miR-6809-3p, hsa-miR-4676-3p, hsa-miR-17-5p, hsa-miR-100-5p, hsa-miR-5687, hsa-miR-4644, hsa-miR-6875-3p, hsa-miR-3667-5p, hsa-miR-5186, hsa-miR-4706,
hsa-miR-6861-3p, hsa-miR-6824-3p, hsa-miR-5680, hsa-miR-5685, hsa-miR-4684-5p, hsa-miR-1185-1-3p, hsa-miR-3908, hsa-miR-6866-5p, hsa-miR-490-3p, hsa-miR-186-3p, hsa-miR-378h, hsa-miR-6499-5p, hsa-miR-382-5p, hsa-miR-548as-3p, hsa-miR-584-5p, hsa-miR-4799-5p, hsa-miR-150-5p, hsa-miR-1911-3p, hsa-miR-4469, hsa-miR-1910-3p, hsa-miR-4482-3p, hsa-miR-486-5p, hsa-miR-4310, hsa-miR-6831-3p, hsa-miR-6738-3p,
hsa-miR-181c-5p, hsa-miR-182-3p, hsa-miR-140-5p, hsa-miR-455-3p, hsa-miR-7704, hsa-miR-16-1-3p, hsa-miR-4793-5p, hsa-miR-4513, hsa-miR-5694, hsa-miR-924, hsa-miR-4280, hsa-miR-4720-3p, hsa-miR-4777-5p, hsa-miR-4511, hsa-miR-126-5p, hsa-miR-4279, hsa-miR-1236-3p, hsa-miR-518d-3p, hsa-miR-4770, hsa-miR-597-3p, hsa-miR-133b, hsa-miR-6885-5p, hsa-miR-1185-5p, hsa-miR-522-5p, hsa-miR-4421,
hsa-miR-511-3p, hsa-miR-4704-5p, hsa-miR-433-5p, hsa-miR-6839-5p, hsa-miR-526a-5p, hsa-miR-6503-5p, hsa-miR-4299, hsa-miR-4323, hsa-miR-181d-5p, hsa-miR-30b-3p, hsa-miR-5001-5p, hsa-miR-15b-5p, hsa-miR-7851-3p, hsa-miR-92a-1-5p, hsa-miR-573, hsa-miR-371a-5p, hsa-miR-1285-5p, hsa-miR-548p, hsa-miR-6882-5p, hsa-miR-599, hsa-miR-19a-3p, hsa-miR-4714-5p, hsa-miR-5739, hsa-miR-6802-3p, hsa-miR-602,
hsa-miR-6752-5p, hsa-miR-6750-5p, hsa-miR-373-5p, hsa-miR-1185-2-3p, hsa-miR-4686, hsa-miR-4715-5p, hsa-miR-5692a, hsa-miR-4731-3p, hsa-miR-4650-5p, hsa-miR-3935, hsa-miR-4489, hsa-miR-608, hsa-miR-6816-5p, hsa-miR-4670-3p, hsa-miR-6756-3p, hsa-miR-3179, hsa-miR-18b-3p, hsa-miR-154-5p, hsa-miR-4418, hsa-miR-4527, hsa-miR-6778-3p, hsa-miR-149-5p, hsa-miR-103a-3p, hsa-miR-103b, hsa-miR-486-3p,
hsa-miR-2278, hsa-miR-143-3p, hsa-miR-4433b-3p, hsa-miR-508-5p, hsa-miR-3680-5p, hsa-miR-511-5p, hsa-let-7g-5p, hsa-miR-7159-3p, hsa-miR-6515-5p, hsa-miR-3609, hsa-miR-4776-3p, hsa-miR-19b-3p, hsa-miR-4695-3p, hsa-miR-4736, hsa-miR-516a-3p, hsa-miR-4744, hsa-miR-217-5p, hsa-miR-376c-3p, hsa-miR-6875-5p, hsa-miR-3960, hsa-miR-492, hsa-miR-5011-3p, hsa-miR-4298, hsa-miR-374c-5p, hsa-miR-3122,
hsa-miR-7-2-3p, hsa-miR-125b-5p, hsa-miR-3118, hsa-miR-4451, hsa-miR-151a-3p, hsa-miR-3974, hsa-miR-6732-3p, hsa-miR-4433a-3p, hsa-miR-4423-5p, hsa-miR-873-5p, hsa-miR-3689b-3p, hsa-miR-339-3p, hsa-miR-6736-5p, hsa-miR-580-3p, hsa-miR-30c-2-3p, hsa-miR-3121-3p, hsa-miR-2861, hsa-miR-4705, hsa-miR-4517, hsa-miR-6874-3p, hsa-miR-4710, hsa-miR-548h-3p, hsa-miR-5090, hsa-miR-5088-3p, hsa-miR-1266-5p,
hsa-miR-6780b-3p, hsa-miR-6864-3p, hsa-let-7a-5p, hsa-miR-4438, hsa-miR-4318, hsa-miR-124-5p, hsa-miR-4784, hsa-miR-520a-5p, hsa-miR-5190, hsa-miR-875-5p, hsa-miR-6822-3p, hsa-miR-8076, hsa-miR-651-5p, hsa-miR-145-5p, hsa-miR-6833-3p, hsa-miR-4678, hsa-miR-329-3p, hsa-miR-4687-5p, hsa-miR-519c-5p, hsa-miR-4435, hsa-miR-642b-3p, hsa-miR-218-2-3p, hsa-miR-1268b, hsa-miR-532-3p, hsa-miR-4316,
hsa-miR-4634, hsa-miR-1255b-2-3p, hsa-miR-196b-3p, hsa-miR-4735-3p, hsa-miR-4465, hsa-miR-30b-5p, hsa-miR-582-5p, hsa-miR-378a-3p, hsa-miR-376a-3p, hsa-miR-5585-5p, hsa-miR-1253, hsa-miR-6829-5p, hsa-miR-4766-5p, hsa-miR-518c-5p, hsa-miR-939-5p, hsa-miR-146b-3p, hsa-miR-203a-5p, hsa-miR-495-3p, hsa-miR-204-3p, hsa-miR-650, hsa-miR-6782-5p, hsa-miR-6733-5p, hsa-miR-4762-5p, hsa-miR-26b-5p, hsa-miR-33b-5p,
hsa-miR-518a-3p, hsa-miR-548d-3p, hsa-miR-4646-3p, hsa-miR-4703-3p, hsa-miR-4539, hsa-miR-208b-5p, hsa-miR-1269a, hsa-miR-4654, hsa-miR-3686, hsa-miR-6740-5p, hsa-miR-195-3p, hsa-miR-548s, hsa-miR-1252-3p, hsa-miR-208b-3p, hsa-miR-367-3p, hsa-miR-6849-3p, hsa-miR-4529-3p, hsa-miR-7850-5p, hsa-miR-92a-3p, hsa-miR-892c-3p, hsa-miR-3136-5p, hsa-miR-33b-3p, hsa-miR-887-3p, hsa-miR-15a-5p, hsa-miR-3157-3p,
hsa-miR-6512-5p, hsa-miR-641, hsa-miR-5580-5p, hsa-miR-449b-5p, hsa-miR-6165, hsa-miR-7974, hsa-miR-187-5p, hsa-miR-200c-3p, hsa-miR-764, hsa-miR-574-5p, hsa-miR-520b-3p, hsa-miR-93-5p, hsa-miR-767-5p, hsa-miR-27b-5p, hsa-miR-4755-5p, hsa-miR-548ai, hsa-miR-6760-5p, hsa-miR-6793-5p, hsa-miR-6504-5p, hsa-miR-664a-3p, hsa-miR-30e-5p, hsa-miR-4677-3p, hsa-miR-3155a, hsa-miR-3124-3p, hsa-miR-379-5p,
hsa-miR-5006-5p, hsa-miR-6851-3p, hsa-miR-4799-3p, hsa-miR-5589-5p, hsa-miR-4486, hsa-miR-4254, hsa-miR-3976, hsa-miR-523-5p, hsa-miR-5693, hsa-miR-6499-3p, hsa-miR-506-5p, hsa-miR-425-3p, hsa-miR-6818-3p, hsa-miR-625-5p, hsa-miR-3606-3p, hsa-miR-222-5p, hsa-miR-4455, hsa-miR-1273h-5p, hsa-miR-4467, hsa-miR-3167, hsa-miR-98-3p, hsa-miR-141-5p, hsa-miR-466, hsa-miR-448, hsa-miR-302c-3p,
hsa-miR-19b-2-5p, hsa-miR-6804-3p, hsa-miR-6799-3p, hsa-miR-4524b-5p, hsa-miR-518f-5p, hsa-miR-5681b, hsa-miR-1909-3p, hsa-miR-548aa, hsa-miR-622, hsa-miR-505-3p, hsa-miR-6771-3p, hsa-miR-656-3p, hsa-miR-642a-5p, hsa-miR-514b-3p, hsa-miR-504-3p, hsa-miR-496, hsa-miR-424-5p, hsa-miR-1976, hsa-miR-6828-5p, hsa-miR-450a-5p, hsa-miR-4758-3p, hsa-miR-620, hsa-miR-4640-5p, hsa-miR-548ak, hsa-miR-6884-3p,
hsa-miR-6738-5p, hsa-miR-6857-3p, hsa-miR-4722-3p, hsa-miR-6500-3p, hsa-miR-1245a, hsa-miR-6860, hsa-miR-6847-3p, hsa-miR-4430, hsa-miR-2116-5p, hsa-miR-199b-5p, hsa-miR-936, hsa-miR-6775-5p, hsa-miR-3153, hsa-miR-8058, hsa-miR-4286, hsa-miR-1302, hsa-miR-8079, hsa-miR-3140-5p, hsa-miR-6791-5p, hsa-miR-561-3p, hsa-miR-6892-5p, hsa-miR-6735-3p, hsa-miR-320c, hsa-miR-3120-3p, hsa-miR-6732-5p,
hsa-miR-6787-3p, hsa-miR-3162-3p, hsa-miR-5571-5p, hsa-miR-3126-3p, hsa-miR-330-3p, hsa-miR-5189-5p, hsa-miR-4693-3p, hsa-miR-6759-3p, hsa-miR-208a-3p, hsa-miR-3150a-3p, hsa-miR-1224-3p, hsa-miR-2276-3p, hsa-miR-6776-5p, hsa-miR-3615, hsa-miR-1288-5p, hsa-miR-1179, hsa-miR-497-3p, hsa-miR-6830-3p, hsa-miR-542-5p, hsa-miR-6747-3p, hsa-miR-1284, hsa-miR-4277, hsa-miR-4653-3p, hsa-miR-4312, hsa-miR-758-3p,
hsa-miR-6817-5p, hsa-miR-3157-5p, hsa-miR-155-3p, hsa-miR-4493, hsa-miR-6129, hsa-miR-1270, hsa-miR-4481, hsa-miR-8083, hsa-miR-4700-5p, hsa-miR-454-5p, hsa-miR-6741-3p, hsa-miR-194-5p, hsa-miR-200b-3p, hsa-miR-6887-3p, hsa-miR-1207-5p, hsa-miR-6780a-5p, hsa-miR-8081, hsa-miR-8087, hsa-miR-206, hsa-miR-515-5p, hsa-miR-613, hsa-miR-510-5p, hsa-miR-6842-3p, hsa-miR-548aq-5p, hsa-miR-4697-5p,
hsa-miR-184, hsa-miR-548aq-3p, hsa-miR-378g, hsa-miR-4780, hsa-miR-3115, hsa-miR-3165, hsa-miR-590-5p, hsa-miR-3650, hsa-miR-6131, hsa-miR-6787-5p, hsa-miR-5191, hsa-miR-6827-3p, hsa-miR-3193, hsa-miR-548aw, hsa-miR-1-3p, hsa-miR-29b-3p, hsa-miR-202-5p, hsa-miR-1260b, hsa-miR-192-3p, hsa-miR-4661-3p, hsa-miR-6769b-5p, hsa-miR-4790-5p, hsa-miR-493-3p, hsa-miR-659-3p, hsa-miR-125a-3p,
hsa-miR-6513-3p, hsa-miR-1234-3p, hsa-miR-181a-2-3p, hsa-miR-29a-3p, hsa-miR-3714, hsa-miR-148a-3p, hsa-miR-9-5p, hsa-miR-1908-3p, hsa-miR-888-3p, hsa-miR-571, hsa-miR-4727-5p, hsa-miR-4255, hsa-miR-4647, hsa-miR-4763-5p, hsa-miR-548b-5p, hsa-miR-4497, hsa-miR-1257, hsa-miR-4468, hsa-miR-1183, hsa-miR-4649-3p, hsa-miR-6852-5p, hsa-miR-384, hsa-miR-221-3p, hsa-miR-7855-5p, hsa-miR-5584-5p,
hsa-miR-516a-5p, hsa-miR-411-5p, hsa-miR-4443, hsa-miR-1912-3p, hsa-miR-4282, hsa-miR-4290, hsa-miR-5094, hsa-miR-1264, hsa-miR-4719, hsa-miR-3154, hsa-miR-183-3p, hsa-miR-6079, hsa-miR-130b-5p, hsa-miR-6869-5p, hsa-miR-6820-5p, hsa-miR-6715a-3p, hsa-miR-4305, hsa-miR-2116-3p, hsa-miR-4667-3p, hsa-let-7f-2-3p, hsa-miR-4716-3p, hsa-miR-502-5p, hsa-miR-4267, hsa-miR-3912-5p, hsa-miR-6791-3p,
hsa-miR-6729-3p, hsa-miR-516b-3p, hsa-miR-147a, hsa-miR-6809-5p, hsa-miR-3187-5p, hsa-miR-4309, hsa-miR-2392, hsa-miR-6806-5p, hsa-miR-4715-3p, hsa-miR-15b-3p, hsa-miR-3675-5p, hsa-miR-3144-5p, hsa-miR-4718, hsa-miR-144-3p, hsa-miR-3646, hsa-miR-4477b, hsa-miR-7702, hsa-miR-6128, hsa-miR-195-5p, hsa-miR-549a-3p, hsa-miR-7106-3p, hsa-miR-2681-5p, hsa-miR-3180, hsa-miR-519a-5p, hsa-miR-4708-5p,
hsa-miR-6819-5p, hsa-miR-605-5p, hsa-miR-4648, hsa-miR-3940-3p, hsa-miR-6505-5p, hsa-miR-512-5p, hsa-miR-6853-3p, hsa-miR-548e-5p, hsa-miR-3149, hsa-miR-518c-3p, hsa-miR-548at-5p, hsa-miR-33a-3p, hsa-miR-3145-5p, hsa-miR-34a-5p, hsa-miR-1911-5p, hsa-miR-137-3p, hsa-miR-548o-5p, hsa-miR-8088, hsa-miR-767-3p, hsa-miR-593-3p, hsa-miR-449a, hsa-miR-619-5p, hsa-miR-6776-3p, hsa-miR-6867-3p, hsa-miR-4726-5p,
hsa-miR-671-5p, hsa-miR-25-5p, hsa-miR-6748-3p, hsa-miR-1296-3p, hsa-miR-548az-3p, hsa-miR-129-1-3p, hsa-miR-1277-5p, hsa-miR-6877-3p, hsa-miR-4638-5p, hsa-miR-411-3p, hsa-miR-520g-5p, hsa-miR-4463, hsa-miR-6859-5p, hsa-miR-4735-5p, hsa-miR-1182, hsa-miR-6782-3p, hsa-miR-128-1-5p, hsa-miR-6513-5p, hsa-miR-548m, hsa-miR-4496, hsa-let-7a-2-3p, hsa-miR-3684, hsa-miR-5192, hsa-miR-30d-5p, hsa-miR-6835-5p,
hsa-miR-6843-3p, hsa-miR-23b-3p, hsa-miR-548e-3p, hsa-miR-192-5p, hsa-miR-548bb-5p, hsa-miR-3188, hsa-miR-4475, hsa-miR-132-3p, hsa-miR-652-3p, hsa-miR-6881-5p, hsa-miR-8068, hsa-miR-6844, hsa-miR-548l, hsa-miR-4424, hsa-miR-22-3p, hsa-miR-500b-5p, hsa-miR-4470, hsa-miR-6886-3p, hsa-miR-874-5p, hsa-miR-718, hsa-miR-224-3p, hsa-miR-4757-3p, hsa-miR-148a-5p, hsa-miR-6810-3p, hsa-miR-340-3p,
hsa-miR-122-5p, hsa-miR-181b-2-3p, hsa-miR-146a-3p, hsa-miR-548t-5p, hsa-miR-25-3p, hsa-miR-34a-3p, hsa-miR-3939, hsa-let-7f-1-3p, hsa-miR-6780a-3p, hsa-miR-3074-5p, hsa-miR-3180-5p, hsa-miR-1226-3p, hsa-miR-548ah-5p, hsa-miR-4490, hsa-miR-490-5p, hsa-miR-6790-3p, hsa-miR-4297, hsa-miR-128-2-5p, hsa-miR-26a-2-3p, hsa-miR-548av-5p, hsa-miR-429, hsa-miR-665, hsa-miR-4655-5p, hsa-miR-328-5p, hsa-let-7g-3p,
hsa-miR-4433b-5p, hsa-miR-361-3p, hsa-miR-6759-5p, hsa-miR-23a-5p, hsa-miR-3064-5p, hsa-miR-7156-3p, hsa-miR-587, hsa-miR-4503, hsa-miR-548a-5p, hsa-miR-6509-3p, hsa-miR-1295b-5p, hsa-miR-1256, hsa-miR-4688, hsa-miR-6877-5p, hsa-miR-129-5p, hsa-miR-6069, hsa-miR-6506-5p, hsa-miR-3141, hsa-miR-6798-5p, hsa-miR-218-5p, hsa-miR-6891-5p, hsa-miR-4734, hsa-miR-2682-5p, hsa-miR-769-5p, hsa-miR-6765-3p,
hsa-miR-544a, hsa-miR-4733-5p, hsa-miR-3660, hsa-miR-569, hsa-miR-4653-5p, hsa-miR-4429, hsa-miR-7159-5p, hsa-miR-1294, hsa-miR-155-5p, hsa-miR-185-3p, hsa-miR-5194, hsa-miR-9500, hsa-miR-6085, hsa-miR-489-3p, hsa-miR-548am-5p, hsa-miR-3192-5p, hsa-miR-151a-5p, hsa-miR-4452, hsa-miR-4633-5p, hsa-miR-450a-2-3p, hsa-miR-6864-5p, hsa-miR-373-3p, hsa-miR-23b-5p, hsa-miR-224-5p, hsa-miR-509-3-5p,
hsa-miR-4754, hsa-miR-1237-5p, hsa-miR-6810-5p, hsa-miR-4663, hsa-miR-5193, hsa-miR-4535, hsa-miR-1915-3p, hsa-miR-191-5p, hsa-miR-628-5p, hsa-miR-6745, hsa-miR-345-3p, hsa-miR-4691-5p, hsa-miR-548ar-5p, hsa-miR-451b, hsa-miR-18a-3p, hsa-miR-3616-5p, hsa-miR-5009-5p, hsa-miR-4756-3p, hsa-miR-3156-5p, hsa-miR-3688-3p, hsa-miR-3978, hsa-miR-548f-5p, hsa-miR-4677-5p, hsa-miR-1226-5p, hsa-miR-185-5p,
hsa-miR-513c-3p, hsa-miR-6858-3p, hsa-miR-7160-5p, hsa-miR-7846-3p, hsa-miR-5196-3p, hsa-miR-1290, hsa-miR-670-3p, hsa-miR-1292-5p, hsa-miR-6740-3p, hsa-miR-216b-5p, hsa-miR-557, hsa-miR-4698, hsa-miR-1587, hsa-miR-95-3p, hsa-miR-1307-3p, hsa-miR-378j, hsa-miR-520c-3p, hsa-miR-548t-3p, hsa-miR-124-3p, hsa-miR-663a, hsa-miR-1205, hsa-miR-876-5p, hsa-miR-4494, hsa-miR-513c-5p, hsa-miR-5688,
hsa-miR-5008-5p, hsa-miR-4292, hsa-miR-8073, hsa-miR-6780b-5p, hsa-miR-6501-3p, hsa-miR-623, hsa-miR-1252-5p, hsa-miR-96-3p, hsa-miR-1537-5p, hsa-miR-34b-5p, hsa-miR-500a-5p, hsa-miR-5011-5p, hsa-miR-4652-5p, hsa-miR-4272, hsa-miR-3173-5p, hsa-miR-3194-3p, hsa-miR-4466, hsa-miR-517-5p, hsa-miR-646, hsa-miR-3674, hsa-miR-3065-5p, hsa-miR-545-5p, hsa-miR-3664-5p, hsa-miR-642b-5p, hsa-miR-548ba,
hsa-miR-548ac, hsa-miR-3151-3p, hsa-miR-6821-3p, hsa-miR-1910-5p, hsa-miR-4639-5p, hsa-miR-5000-3p, hsa-miR-3664-3p, hsa-miR-501-5p, hsa-miR-4320, hsa-miR-6893-3p, hsa-miR-653-3p, hsa-miR-5698, hsa-miR-186-5p, hsa-miR-6516-3p, hsa-miR-6801-5p, hsa-miR-600, hsa-miR-4745-5p, hsa-miR-4446-3p, hsa-miR-1297, hsa-miR-4761-3p, hsa-miR-371b-3p, hsa-miR-6715b-3p, hsa-miR-520a-3p, hsa-miR-340-5p, hsa-miR-3925-5p,
hsa-miR-6884-5p, hsa-miR-7845-5p, hsa-miR-323a-3p, hsa-miR-193a-3p, hsa-miR-4524a-3p, hsa-miR-4645-5p, hsa-miR-3201, hsa-miR-4506, hsa-miR-3973, hsa-miR-4326, hsa-miR-2117, hsa-miR-627-5p, hsa-miR-1197, hsa-miR-889-3p, hsa-miR-6134, hsa-miR-520c-5p, hsa-miR-548q, hsa-miR-4512, hsa-miR-1244, hsa-miR-219a-1-3p, hsa-miR-6757-5p, hsa-miR-1248, hsa-miR-1180-3p, hsa-miR-1292-3p, hsa-miR-6084,
hsa-miR-4257, hsa-miR-100-3p, hsa-miR-548n, hsa-miR-744-3p, hsa-miR-4729, hsa-let-7b-3p, hsa-miR-1321, hsa-miR-4434, hsa-miR-34c-5p, hsa-miR-7-1-3p, hsa-miR-580-5p, hsa-miR-3182, hsa-miR-18a-5p, hsa-miR-514b-5p, hsa-miR-7151-3p, hsa-miR-1199-3p, hsa-miR-4660, hsa-miR-6857-5p, hsa-miR-6862-3p, hsa-miR-593-5p, hsa-miR-6763-3p, hsa-miR-3162-5p, hsa-miR-6512-3p, hsa-miR-6828-3p, hsa-miR-4642,
hsa-miR-193b-5p, hsa-miR-5000-5p, hsa-miR-133a-5p, hsa-miR-942-5p, hsa-miR-4639-3p, hsa-miR-1228-3p, hsa-miR-3665, hsa-miR-548as-5p, hsa-miR-655-3p, hsa-miR-4640-3p, hsa-miR-6869-3p, hsa-miR-3942-3p, hsa-miR-301a-3p, hsa-miR-30c-1-3p, hsa-miR-3177-5p, hsa-miR-3170, hsa-miR-4635, hsa-miR-7973, hsa-miR-6851-5p, hsa-miR-7161-5p, hsa-miR-4252, hsa-miR-3685, hsa-miR-3143, hsa-miR-655-5p, hsa-miR-5699-3p,
hsa-miR-589-5p, hsa-miR-7111-5p, hsa-miR-101-3p, hsa-miR-5581-5p, hsa-miR-6804-5p, hsa-let-7b-5p, hsa-miR-8065, hsa-miR-1295b-3p, hsa-miR-375-3p, hsa-miR-548k, hsa-miR-106b-5p, hsa-miR-6130, hsa-miR-552-3p, hsa-miR-152-3p, hsa-miR-1238-3p, hsa-miR-590-3p, hsa-miR-5589-3p, hsa-miR-297, hsa-miR-4260, hsa-miR-454-3p, hsa-miR-1184, hsa-miR-4671-5p, hsa-miR-6726-5p, hsa-miR-330-5p, hsa-miR-3682-5p,
hsa-miR-126-3p, hsa-miR-3134, hsa-miR-545-3p, hsa-miR-323b-3p, hsa-miR-6802-5p, hsa-miR-6871-5p, hsa-miR-8059, hsa-miR-7849-3p, hsa-miR-663b, hsa-miR-362-5p, hsa-miR-4778-5p, hsa-miR-4472, hsa-miR-4516, hsa-miR-6078, hsa-miR-642a-3p, hsa-miR-24-3p, hsa-miR-302b-3p, hsa-miR-4525, hsa-miR-6751-5p, hsa-miR-7155-5p, hsa-miR-3663-3p, hsa-miR-3155b, hsa-miR-6133, hsa-miR-149-3p, hsa-miR-6507-3p,
hsa-miR-4521, hsa-miR-338-5p, hsa-miR-193a-5p, hsa-miR-106b-3p, hsa-miR-1247-3p, hsa-miR-4716-5p, hsa-miR-4425, hsa-miR-7114-3p, hsa-miR-27a-3p, hsa-miR-4537, hsa-miR-4774-5p, hsa-miR-4450, hsa-miR-449c-5p, hsa-miR-370-5p, hsa-miR-5588-5p, hsa-miR-4664-5p, hsa-miR-5704, hsa-miR-4739, hsa-miR-6867-5p, hsa-miR-214-3p, hsa-miR-6855-5p, hsa-miR-6774-5p, hsa-miR-1236-5p, hsa-miR-551b-5p, hsa-miR-6824-5p,
hsa-miR-4505, hsa-miR-615-3p, hsa-miR-4533, hsa-miR-7113-3p, hsa-miR-502-3p, hsa-miR-4420, hsa-miR-638, hsa-miR-30e-3p, hsa-miR-1255b-5p, hsa-miR-34b-3p, hsa-miR-302a-5p, hsa-miR-6720-5p, hsa-miR-3139, hsa-miR-5002-3p, hsa-miR-4747-5p, hsa-miR-5197-3p, hsa-miR-4289, hsa-miR-122b-5p, hsa-miR-485-5p, hsa-miR-4769-3p, hsa-miR-4638-3p, hsa-miR-212-3p, hsa-miR-5586-5p, hsa-miR-4302, hsa-miR-1200,
hsa-miR-6817-3p, hsa-miR-1268a, hsa-miR-29c-3p, hsa-miR-1267, hsa-miR-498-5p, hsa-miR-4725-3p, hsa-miR-21-3p, hsa-miR-3926, hsa-miR-381-3p, hsa-miR-8074, hsa-miR-519a-3p, hsa-miR-4742-5p, hsa-miR-4294, hsa-miR-4432, hsa-miR-888-5p, hsa-miR-29b-2-5p, hsa-miR-4643, hsa-miR-4709-5p, hsa-miR-491-5p, hsa-miR-4448, hsa-miR-3117-5p, hsa-miR-153-5p, hsa-miR-3189-3p, hsa-miR-544b, hsa-miR-6783-3p,
hsa-miR-8055, hsa-miR-525-5p, hsa-miR-6765-5p, hsa-miR-222-3p, hsa-miR-5187-3p, hsa-miR-4786-5p, hsa-miR-4687-3p, hsa-miR-6827-5p, hsa-miR-421, hsa-miR-5001-3p, hsa-miR-647, hsa-miR-6862-5p, hsa-miR-526b-5p, hsa-miR-5010-3p, hsa-miR-6733-3p, hsa-miR-8064, hsa-miR-4726-3p, hsa-miR-6089, hsa-miR-1281, hsa-miR-6501-5p, hsa-miR-637, hsa-miR-101-5p, hsa-miR-6751-3p, hsa-miR-3173-3p, hsa-miR-493-5p,
hsa-miR-382-3p, hsa-miR-632, hsa-miR-3145-3p, hsa-miR-6803-5p, hsa-miR-4426, hsa-miR-369-3p, hsa-miR-4699-5p, hsa-miR-3907, hsa-miR-5703, hsa-miR-4795-5p, hsa-miR-135a-3p, hsa-miR-138-5p, hsa-miR-181a-5p, hsa-miR-708-3p, hsa-miR-127-5p, hsa-miR-598-5p, hsa-miR-548u, hsa-miR-3174, hsa-miR-519b-3p, hsa-miR-7152-5p, hsa-miR-3928-3p, hsa-miR-6770-3p, hsa-miR-519e-5p, hsa-miR-3185, hsa-miR-3690,
hsa-miR-6890-5p, hsa-miR-575, hsa-miR-513a-3p, hsa-miR-6888-5p, hsa-miR-1343-5p, hsa-miR-6739-3p, hsa-miR-7515, hsa-miR-6730-5p, hsa-miR-4672, hsa-miR-1287-3p, hsa-miR-6895-5p, hsa-miR-6831-5p, hsa-miR-148b-3p, hsa-miR-6507-5p, hsa-miR-3186-3p, hsa-miR-1827, hsa-miR-943, hsa-miR-543, hsa-miR-4427, hsa-miR-6832-3p, hsa-let-7c-3p, hsa-miR-4673, hsa-miR-4306, hsa-miR-320d, hsa-miR-548j-3p,
hsa-miR-5197-5p, hsa-let-7a-3p, hsa-miR-7109-3p, hsa-miR-3662, hsa-miR-3152-3p, hsa-miR-16-5p, hsa-miR-532-5p, hsa-miR-3681-5p, hsa-miR-8060, hsa-miR-3689c, hsa-miR-6826-3p, hsa-miR-3163, hsa-miR-877-5p, hsa-miR-6820-3p, hsa-miR-142-5p, hsa-miR-624-3p, hsa-miR-6840-3p, hsa-miR-3121-5p, hsa-miR-520h, hsa-miR-3202, hsa-miR-3658, hsa-miR-1269b, hsa-miR-525-3p, hsa-miR-374a-3p, hsa-miR-4712-3p,
hsa-miR-323b-5p, hsa-miR-15a-3p, hsa-miR-944, hsa-miR-151b, hsa-miR-8084, hsa-miR-548ap-3p, hsa-miR-30c-5p, hsa-miR-6888-3p, hsa-miR-4720-5p, hsa-miR-501-3p, hsa-miR-3194-5p, hsa-miR-4261, hsa-miR-3661, hsa-miR-4701-5p, hsa-miR-634, hsa-miR-3613-3p, hsa-miR-450b-3p, hsa-miR-4270, hsa-miR-378a-5p, hsa-miR-6734-3p, hsa-miR-654-3p, hsa-miR-7109-5p, hsa-miR-4283, hsa-miR-1178-5p, hsa-miR-196a-5p,
hsa-miR-548ab, hsa-miR-4307, hsa-miR-6889-5p, hsa-miR-335-3p, hsa-miR-5681a, hsa-miR-5581-3p, hsa-miR-3200-5p, hsa-miR-3652, hsa-miR-4645-3p, hsa-miR-372-3p, hsa-miR-6870-5p, hsa-miR-5007-3p, hsa-miR-215-5p, hsa-miR-6895-3p, hsa-miR-298, hsa-miR-19b-1-5p, hsa-miR-144-5p, hsa-miR-6737-5p, hsa-miR-6074, hsa-miR-18b-5p, hsa-miR-548av-3p, hsa-miR-488-3p, hsa-miR-484, hsa-miR-4301, hsa-miR-6783-5p

microRNA set: MAPK signaling pathway
